# severe combined immunodeficiency 105

Organism: Homo sapiens
Source: Alliance of Genome Resources disease annotations
Evidence codes: IAGP association of genotype and phenotype

A severe combined immunodeficiency that is characterized by onset of recurrent infections in early infancy and that has material basis in homozygous or compound heterozygous mutation in the PTPRC gene on chromosome 1q31.

Associated genes (1):
- PTPRC (protein tyrosine phosphatase receptor type C): implicated, IAGP

Identifier: DOID:0061074
Synonyms: IMD105; IMMUNODEFICIENCY 105
Parent terms: is a autosomal recessive disease; is a severe combined immunodeficiency
